# IKK-2 Inhibitor IV (TPCA-1)

Organism: Homo sapiens
Source: DSigDB
Evidence: kinase inhibitor profiling, MRC panel

Targets (21):
- IKBKB (inhibitor of nuclear factor kappa B kinase subunit beta): 15.0% of control activity at 1.00uM; 8.0% of control activity at 10.00uM
- MINK1 (misshapen like kinase 1): 13.0% of control activity at 10.00uM
- NUAK1 (NUAK family kinase 1): 8.0% of control activity at 10.00uM
- YES1 (YES proto-oncogene 1, Src family tyrosine kinase): 15.0% of control activity at 10.00uM
- MAP4K2 (mitogen-activated protein kinase kinase kinase kinase 2): 8.0% of control activity at 10.00uM
- IGF1R (insulin like growth factor 1 receptor): 9.0% of control activity at 10.00uM
- STK3 (serine/threonine kinase 3): 12.0% of control activity at 10.00uM
- MAP3K11 (mitogen-activated protein kinase kinase kinase 11): 2.0% of control activity at 10.00uM
- AURKA (aurora kinase A): 11.0% of control activity at 10.00uM
- JAK2 (Janus kinase 2): 11.0% of control activity at 1.00uM; 9.0% of control activity at 10.00uM
- BTK (Bruton tyrosine kinase): 10.0% of control activity at 10.00uM
- AURKB (aurora kinase B): 5.0% of control activity at 10.00uM
- SRC (SRC proto-oncogene, non-receptor tyrosine kinase): 14.0% of control activity at 10.00uM
- MAP3K9 (mitogen-activated protein kinase kinase kinase 9): 4.0% of control activity at 10.00uM
- FLT1 (fms related receptor tyrosine kinase 1): 4.0% of control activity at 10.00uM
- MAP3K7 (mitogen-activated protein kinase kinase kinase 7): 5.0% of control activity at 10.00uM
- MAP3K5 (mitogen-activated protein kinase kinase kinase 5): 14.0% of control activity at 10.00uM
- EPHB3 (EPH receptor B3): 12.0% of control activity at 10.00uM
- MAP2K2 (mitogen-activated protein kinase kinase 2): 13.0% of control activity at 10.00uM
- CDK2 (cyclin dependent kinase 2): 8.0% of control activity at 10.00uM
- IRAK4 (interleukin 1 receptor associated kinase 4): 13.0% of control activity at 10.00uM
